Organism: Mus musculus
Source: SMPDB, Enrichment Map gene sets
Note: members projected from human orthologs

Genes (14):
Aldoa, Eno1b, Fbp1, G6pc1, Galm, Gpi1, Hk2, Mdh2, Mpc1, Pank4, Pck1, Pgam2, Slc25a11, Tpi1

Pathway: Gluconeogenesis
Identifier: SMP0087318
